Organism: Homo sapiens
Source: Harmonizome
curated annotations of genes with molecular functions

growth hormone activity: GH1
trimethylamine monooxygenase activity: FMO1
  Catalysis of the reaction: N,N,N-trimethylamine + NADPH + H+ + O2 = N,N,N-trimethylamine N-oxide + NADP+ + H2O. (Gene Ontology, GO_0034899)
(S)-citramalyl-CoA lyase activity: CLYBL
calcidiol 1-monooxygenase activity: CYP27B1
  Catalysis of the reaction: calcidiol + H(+) + NADPH + O(2) = calcitriol + H(2)O + NADP(+). (Gene Ontology, GO_0004498)
bis(monoacylglycero)phosphate synthase activity: CLN5
gamma-glutamylcyclotransferase activity: CHAC1, CHAC2, GGCT
  Catalysis of the reaction: (5-L-glutamyl)-L-amino acid = 5-oxoproline + L-amino acid. (Gene Ontology, GO_0003839)
acetolactate synthase activity: HACL2
interleukin-11 receptor activity: CNTFR, IL11RA, IL6R
  Combining with interleukin-11 and transmitting the signal from one side of the membrane to the other to initiate a change in cell activity. (Gene Ontology, GO_0004921)
glutamate-cysteine ligase regulator activity: GCLM
dolichal reductase [NAD(P)+] activity: DHRSX
peroxidase inhibitor activity: HDAC6, LRRK2
  Interacts with, and stops, prevents or reduces the activity of a peroxidase. (Gene Ontology, GO_0036479)
pristanate-CoA ligase activity: SLC27A2
  Catalysis of the reaction: ATP + pristanate + CoA = AMP + diphosphate + pristanoyl-CoA. (Gene Ontology, GO_0070251)
IkappaB kinase activity: CHUK, IKBKB
  Catalysis of the reaction: ATP + IkappaB protein = ADP + IkappaB phosphoprotein. (Gene Ontology, GO_0008384)
bile-salt sulfotransferase activity: SULT1C3, SULT2A1
  Catalysis of the reaction: 3'-phosphoadenosine 5'-phosphosulfate + taurolithocholate = adenosine 3',5'-bisphosphate + taurolithocholate sulfate. (Gene Ontology, GO_0047704)
Delta24-sterol reductase activity: DHCR24
  Catalysis of the reaction: NADP+ + 5-alpha-cholest-7-en-3-beta-ol = NADPH + H+ + 5-alpha-cholesta-7,24-dien-3-beta-ol. (Gene Ontology, GO_0050614)
CTP synthase activity: CTPS1, CTPS2
  Catalysis of the reaction: ATP + UTP + NH3 = ADP + phosphate + CTP. (Gene Ontology, GO_0003883)
IgM receptor activity: FCMR
exo-alpha-sialidase activity: EGFL7, NEU2, NEU3, NEU4
  Catalysis of the hydrolysis of alpha-(2->3)-, alpha-(2->6)-, alpha-(2->8)-glycosidic linkages of terminal sialic residues in oligosaccharides, glycoproteins, glycolipids, colominic acid and synthetic substrates. (Gene Ontology, GO_0004308)
transposase activity: PGBD5, THAP9
  Catalysis of the transposition of transposable elements or transposons. Transposases are involved in recombination required for transposition and are site-specific for the transposon/transposable element. (Gene Ontology, GO_0004803)
NAD+ nucleosidase activity: SARM1
  Catalysis of the reaction: NAD+ + H2O = nicotinamide + ADP-ribose. (Gene Ontology, GO_0003953)
piRNA binding: HNRNPU, PIWIL1, PIWIL2, PIWIL3, PIWIL4, TEX19
  Interacting selectively and non-covalently with a piRNA, a Piwi-associated RNA, a 24- to 30-nucleotide RNA derived from repeat or complex DNA sequence elements and processed by a Dicer-independent mechanism. (Gene Ontology, GO_0034584)
complement component C5a receptor activity: C3AR1, C5AR1, C5AR2
  Combining with the C5a product of the complement cascade and transmitting the signal from one side of the membrane to the other to initiate a change in cell activity. (Gene Ontology, GO_0004878)
UTP binding: MTPAP
  Interacting selectively and non-covalently with UTP, uridine 5'-triphosphate. (Gene Ontology, GO_0002134)
phosphatidylcholine-retinol O-acyltransferase activity: LRAT
  Catalysis of the reaction: retinol-[cellular-retinol-binding-protein] + phosphatidylcholine = retinyl-ester-[cellular-retinol-binding-protein] + 2-acylglycerophosphocholine. (Gene Ontology, GO_0047173)
adenylosuccinate synthase activity: ADSS1, ADSS2
  Catalysis of the reaction: L-aspartate + GTP + IMP = N(6)-(1,2-dicarboxyethyl)-AMP + GDP + 3 H(+) + phosphate. (Gene Ontology, GO_0004019)
inositol hexakisphosphate 6-kinase activity: IP6K3
  Catalysis of the reaction: ATP + 1D-myo-inositol hexakisphosphate = ADP + 6-diphospho-1D-myo-inositol (1,2,3,4,5)pentakisphosphate. (Gene Ontology, GO_0000831)
adenine/guanine mispair binding: MUTYH
tetrahydrofolylpolyglutamate synthase activity: FPGS
  Catalysis of the reaction: ATP + tetrahydrofolyl-(Glu)(n) + L-glutamate = ADP + phosphate + tetrahydrofolyl-(Glu)(n+1). (Gene Ontology, GO_0004326)
IgA binding: AMBP, FCAR, JCHAIN
  Interacting selectively and non-covalently with an immunoglobulin of an IgA isotype. (Gene Ontology, GO_0019862)
protoporphyrinogen oxidase activity: PPOX
  Catalysis of the reaction: protoporphyrinogen IX + acceptor = protoporphyrin IX + reduced acceptor. (Gene Ontology, GO_0070818)

Collection: GO Molecular Function Annotations 2025
